abnormal soft palate morphology
Mus musculus, Mouse Genome Informatics, Mammalian Phenotype annotations of single-gene genotypes

any structural anomaly of the musculomembranous fold that partly separates the mouth and pharynx, located behind the hard palate in the adult

Identifier: MP:0003154
Synonyms: abnormal velum; abnormal velum palatinum
Parent terms: is a abnormal secondary palate morphology
Child terms with annotated genes: cleft soft palate (2); absent soft palate (2); short soft palate (2); abnormal palatal taste bud morphology (1)

Genes whose perturbation gives this phenotype (6):
- Hoxa3 (homeobox A3): Hoxa3<tm1Nrm>/Hoxa3<tm1Mrc> PMID:20498049
- Bmp7 (bone morphogenetic protein 7): Bmp7<tm1.2Dgra>/Bmp7<tm1.2Dgra> PMID:19127565
- Ednrb (endothelin receptor type B): Ednrb<s-36Pub>/Ednrb<s-36Pub> PMID:17693063
- Sall3 (spalt like transcription factor 3): Sall3<tm1Apm>/Sall3<tm1Apm> PMID:15282310
- bd (bradypneic): bd/bd PMID:893991
- Cdkn1c (cyclin dependent kinase inhibitor 1C): Cdkn1c<tm1Bbd>/Cdkn1c<tm1Bbd> PMID:9136926

Further genes annotated to more specific terms (6):
Esrp1, Foxc2, Foxf2, Sox2, Tbx1, Tshz1
